Relations of Homo sapiens GADD45G in curated interaction databases, through Pathway Commons

GADD45G interacts with ABAT (BIND) [PMID 15383276]; ACTN1 (IntAct/BioGRID) [PMID 32296183]; ADPRH (BIND) [PMID 15383276]; ADSS2 (BIND) [PMID 15383276]; AFAP1L1 (IntAct/BioGRID) [PMID 25416956, 31515488, 32296183]; ALAS2 (BIND) [PMID 15383276]; ALPL (BIND) [PMID 15383276]; APP (BioGRID) [PMID 21832049]; ARPC5L (IntAct/BioGRID) [PMID 21988832, 32296183]; ATF2 (BIND) [PMID 15546613]; BEND7 (IntAct/BioGRID) [PMID 32296183]; BLOC1S2 (IntAct/BioGRID) [PMID 32296183]; CCNB1 (BIND/BioGRID/HPRD) [PMID 12124778]; CDAN1 (DIP) [PMID 11022036]; CDK1 (BIND/DIP/BioGRID/HPRD) [PMID 10973963, 12124778]; CDK11A (BioGRID) [PMID 26885618]; CDKN1A (BioGRID/HPRD) [PMID 10455148, 11022036]; CEP126 (IntAct) [PMID 15383276]; CEP57L1 (IntAct/BioGRID) [PMID 25416956]; CFAP44 (IntAct/BioGRID) [PMID 32296183]; CNOT9 (IntAct/BioGRID) [PMID 32296183]; CRIP2 (IntAct/BioGRID) [PMID 21900206]; DCTN2 (IntAct/BioGRID) [PMID 32296183]; DDAH2 (IntAct/BioGRID) [PMID 21900206]; DDB2 (BioGRID) [PMID 33961781].
GADD45G interacts with DDIT4L (IntAct/BioGRID) [PMID 32296183]; E2F1 (BIND) [PMID 11799067]; E2F4 (BIND) [PMID 11799067, 15525513, 15782160]; EEF1A1 (BIND/IntAct/BioGRID/HPRD) [PMID 15383276, 21900206]; EEF1G (BIND/IntAct/BioGRID/HPRD) [PMID 15383276]; EIF3G (IntAct/BioGRID) [PMID 21900206]; ENKD1 (IntAct/BioGRID) [PMID 32296183]; ESR1 (BioGRID/HPRD) [PMID 10872826]; EZH2 (IntAct/BioGRID) [PMID 21900206]; FAM156A (IntAct/BioGRID) [PMID 32296183]; FAM156B (IntAct/BioGRID) [PMID 32296183]; GADD45A (BioGRID/HPRD) [PMID 11498536]; GADD45B (HPRD) [PMID 11498536]; GADD45GIP1 (BIND/IntAct/BioGRID/HPRD) [PMID 12716909]; GDF9 (BIND/IntAct/BioGRID/HPRD) [PMID 15383276]; GRAMD4 (IntAct/BioGRID) [PMID 32296183]; HAP1 (BioGRID/HPRD) [PMID 15383276]; HNF4A (BIND) [PMID 14988562]; HP (BioGRID) [PMID 21988832]; IKBKG (IntAct/BioGRID) [PMID 20098747]; IMMT (HPRD) [PMID 16169070]; JUN (BIND) [PMID 15546613]; KAT5 (BIND/IntAct/BioGRID/HPRD) [PMID 15383276]; LRIF1 (BIND/IntAct/BioGRID/HPRD) [PMID 15383276, 32296183]; LUC7L (BIND/IntAct/BioGRID/HPRD) [PMID 15383276].
GADD45G interacts with LUC7L2 (BIND/IntAct/BioGRID/HPRD) [PMID 15383276, 21900206]; MAP2K6 (IntAct) [PMID 12052864]; MAP3K4 (IntAct/BioGRID/HPRD) [PMID 9827804, 12052864, 33961781]; MECP2 (BIND) [PMID 14633992]; MED31 (BIND/IntAct/BioGRID/HPRD) [PMID 15383276]; MIDN (IntAct/BioGRID) [PMID 21900206, 33961781]; NCOR1 (BIND) [PMID 15729358]; NCOR2 (BIND) [PMID 15729358]; NEDD8-MDP1 (BioGRID) [PMID 33961781]; NMB (IntAct/BioGRID) [PMID 32296183]; NPM1 (BioGRID) [PMID 10872826]; PCNA (BIND/DIP/BioGRID/HPRD) [PMID 10455148, 11022036, 12124778]; PDE4DIP (IntAct/BioGRID) [PMID 21900206]; PDIA4 (IntAct/BioGRID) [PMID 21900206]; PHAX (IntAct/BioGRID) [PMID 21900206]; PIAS2 (BIND) [PMID 15580267]; PIAS4 (BIND/IntAct/BioGRID/HPRD) [PMID 15383276]; PLEKHM1 (BIND/IntAct/BioGRID) [PMID 15383276]; PML (BioGRID) [PMID 10872826]; POLR2A (BIND) [PMID 15899964]; POU5F1 (IntAct) [PMID 20505756]; PPARA (BioGRID/HPRD) [PMID 10872826]; PPARD (BioGRID/HPRD) [PMID 10872826]; PPARG (BioGRID/HPRD) [PMID 10872826]; PPIL1 (BioGRID) [PMID 15383276].
GADD45G interacts with PTN (BIND/IntAct/BioGRID/HPRD) [PMID 15383276]; PTPRK (BIND/IntAct/BioGRID/HPRD) [PMID 15383276]; RAN (HPRD) [PMID 15383276]; RARA (BioGRID/HPRD) [PMID 10872826]; RASSF10 (IntAct/BioGRID) [PMID 32296183]; RBL2 (BIND) [PMID 15525513]; RBM48 (BIND/IntAct/BioGRID/HPRD) [PMID 15383276]; RCN1 (IntAct/BioGRID) [PMID 32296183]; RDH13 (IntAct/BioGRID) [PMID 21900206]; REL (IntAct/BioGRID) [PMID 25416956, 31515488]; RRP7A (IntAct/BioGRID) [PMID 32296183]; RWDD2B (IntAct/BioGRID/HPRD) [PMID 16189514, 25416956, 31515488, 32296183]; RXRA (BioGRID/HPRD) [PMID 10872826]; SERPINA4 (IntAct/BioGRID) [PMID 21900206]; SETX (BioGRID) [PMID 33961781]; SGK1 (IntAct/BioGRID) [PMID 21988832]; SH3GLB1 (BioGRID) [PMID 21988832]; SH3GLB2 (BioGRID) [PMID 21988832]; SMARCB1 (IntAct/BioGRID) [PMID 21900206]; STT3A (HPRD) [PMID 16169070]; TAF1 (BIND) [PMID 15899964]; TRMT2A (IntAct/BioGRID) [PMID 21900206]; TSNAX (IntAct/BioGRID/HPRD) [PMID 16189514, 32296183]; UTP14A (BIND/IntAct/BioGRID/HPRD) [PMID 15383276, 21900206]; ZNF579 (IntAct/BioGRID) [PMID 21900206].
GADD45G interacts with ZNF664 (IntAct/BioGRID) [PMID 32296183]; ZNF763 (IntAct/BioGRID) [PMID 32296183].
GADD45G is in a complex with CCNB1 (CORUM) [PMID 12124778]; CDK1 (CORUM) [PMID 12124778]; PCNA (CORUM) [PMID 12124778].